positive regulation of exocytosis (GO:0045921)
Homo sapiens, miEAA, GO Annotations indirect mature

microRNAs (309):
hsa-miR-33a-5p, hsa-miR-4467, hsa-miR-3689b-3p, hsa-miR-6883-5p, hsa-miR-6864-3p, hsa-miR-6132, hsa-miR-4642, hsa-miR-3925-5p, hsa-miR-153-5p, hsa-miR-122b-3p, hsa-miR-7106-5p, hsa-miR-181a-5p, hsa-miR-132-3p, hsa-miR-3661, hsa-miR-1207-5p, hsa-miR-877-3p, hsa-miR-6756-3p, hsa-miR-6778-3p, hsa-miR-6741-3p, hsa-miR-5691, hsa-miR-4654, hsa-miR-3198, hsa-miR-146b-5p, hsa-miR-3120-5p, hsa-miR-6722-3p,
hsa-miR-6801-5p, hsa-miR-21-5p, hsa-miR-3119, hsa-miR-548z, hsa-miR-2276-3p, hsa-miR-6780b-3p, hsa-miR-6842-5p, hsa-let-7b-5p, hsa-miR-301b-5p, hsa-miR-665, hsa-miR-6736-5p, hsa-miR-6134, hsa-miR-4763-3p, hsa-miR-6783-5p, hsa-miR-30b-3p, hsa-miR-5007-5p, hsa-miR-6890-5p, hsa-miR-1279, hsa-miR-548o-3p, hsa-miR-1-3p, hsa-miR-6871-3p, hsa-miR-506-5p, hsa-miR-3689a-3p, hsa-miR-4766-3p, hsa-miR-6881-3p,
hsa-miR-4434, hsa-miR-188-5p, hsa-miR-4457, hsa-miR-6809-5p, hsa-miR-548t-5p, hsa-miR-507, hsa-miR-30a-5p, hsa-miR-19b-3p, hsa-miR-4425, hsa-miR-6770-5p, hsa-miR-153-3p, hsa-miR-7110-5p, hsa-miR-1289, hsa-miR-6751-5p, hsa-miR-1233-5p, hsa-miR-4726-3p, hsa-let-7a-5p, hsa-miR-548bb-3p, hsa-miR-130b-3p, hsa-miR-21-3p, hsa-miR-769-3p, hsa-miR-133a-3p, hsa-miR-210-3p, hsa-miR-4797-5p, hsa-miR-149-3p,
hsa-miR-1307-3p, hsa-miR-4786-5p, hsa-miR-7113-3p, hsa-miR-4320, hsa-miR-4659a-3p, hsa-miR-6780a-5p, hsa-miR-7851-3p, hsa-miR-144-3p, hsa-miR-4755-3p, hsa-miR-484, hsa-miR-6837-3p, hsa-miR-383-3p, hsa-miR-3155a, hsa-miR-6866-3p, hsa-miR-6855-5p, hsa-miR-548as-3p, hsa-miR-4516, hsa-miR-1247-3p, hsa-miR-34b-3p, hsa-miR-509-3p, hsa-miR-4524a-3p, hsa-miR-6890-3p, hsa-miR-6754-3p, hsa-miR-362-3p, hsa-miR-181b-5p,
hsa-miR-6769a-5p, hsa-miR-4750-3p, hsa-miR-450b-3p, hsa-miR-122-3p, hsa-miR-335-5p, hsa-miR-377-3p, hsa-miR-3194-3p, hsa-miR-4728-5p, hsa-miR-6892-3p, hsa-miR-1252-5p, hsa-miR-204-5p, hsa-miR-6754-5p, hsa-miR-1304-5p, hsa-miR-6742-3p, hsa-miR-206, hsa-miR-3679-3p, hsa-miR-769-5p, hsa-miR-6765-5p, hsa-miR-6764-5p, hsa-miR-4789-3p, hsa-miR-4739, hsa-miR-3689c, hsa-miR-3180-5p, hsa-miR-6840-3p, hsa-miR-548az-5p,
hsa-miR-7-5p, hsa-miR-181d-5p, hsa-miR-30c-5p, hsa-miR-4270, hsa-miR-155-5p, hsa-miR-6838-3p, hsa-miR-4638-5p, hsa-miR-129-5p, hsa-miR-4676-3p, hsa-miR-6852-5p, hsa-miR-26b-5p, hsa-miR-6826-3p, hsa-miR-100-5p, hsa-miR-6513-5p, hsa-miR-34c-5p, hsa-miR-3941, hsa-miR-6887-3p, hsa-miR-6780a-3p, hsa-miR-211-5p, hsa-miR-3147, hsa-miR-6507-3p, hsa-miR-6795-3p, hsa-miR-4497, hsa-miR-197-3p, hsa-miR-4701-3p,
hsa-miR-16-5p, hsa-miR-4309, hsa-miR-1909-3p, hsa-miR-411-5p, hsa-miR-6730-5p, hsa-miR-4736, hsa-miR-8485, hsa-miR-548p, hsa-miR-1205, hsa-miR-6875-3p, hsa-miR-4299, hsa-miR-7150, hsa-miR-3620-3p, hsa-miR-6836-5p, hsa-miR-18a-5p, hsa-miR-4294, hsa-miR-4284, hsa-miR-320a-3p, hsa-miR-101-3p, hsa-miR-3170, hsa-miR-4456, hsa-miR-433-3p, hsa-miR-412-3p, hsa-miR-6888-3p, hsa-miR-4756-5p,
hsa-miR-6089, hsa-miR-19a-3p, hsa-miR-1273h-5p, hsa-miR-1225-3p, hsa-miR-3960, hsa-miR-6752-5p, hsa-miR-4708-3p, hsa-miR-192-5p, hsa-miR-3175, hsa-miR-4769-5p, hsa-miR-548ac, hsa-miR-5684, hsa-miR-4685-3p, hsa-miR-146a-5p, hsa-miR-4469, hsa-miR-9500, hsa-miR-1233-3p, hsa-miR-6832-3p, hsa-miR-5003-5p, hsa-miR-4662a-3p, hsa-miR-29b-3p, hsa-miR-3191-5p, hsa-miR-1323, hsa-miR-223-3p, hsa-miR-3127-3p,
hsa-miR-654-5p, hsa-miR-1321, hsa-miR-124-3p, hsa-miR-6807-5p, hsa-miR-6818-3p, hsa-miR-5703, hsa-miR-8064, hsa-miR-6799-5p, hsa-miR-6835-5p, hsa-miR-561-3p, hsa-miR-215-5p, hsa-miR-6785-5p, hsa-miR-4256, hsa-miR-8072, hsa-miR-5584-5p, hsa-miR-466, hsa-miR-193a-3p, hsa-miR-7153-5p, hsa-miR-6769b-5p, hsa-miR-548d-3p, hsa-miR-4659b-3p, hsa-miR-3140-3p, hsa-miR-1283, hsa-miR-765, hsa-miR-6077,
hsa-miR-451a, hsa-miR-548h-3p, hsa-miR-421, hsa-miR-4279, hsa-miR-145-5p, hsa-miR-4262, hsa-miR-6739-5p, hsa-miR-301a-5p, hsa-miR-6776-5p, hsa-miR-3153, hsa-miR-452-5p, hsa-miR-450b-5p, hsa-miR-4673, hsa-miR-513b-5p, hsa-miR-125b-2-3p, hsa-miR-1262, hsa-miR-1304-3p, hsa-miR-4287, hsa-miR-623, hsa-miR-582-5p, hsa-miR-6878-5p, hsa-miR-6895-3p, hsa-miR-134-5p, hsa-miR-29c-3p, hsa-miR-31-5p,
hsa-miR-6733-5p, hsa-miR-4693-5p, hsa-miR-5008-5p, hsa-miR-218-5p, hsa-miR-193b-5p, hsa-miR-542-3p, hsa-miR-6511b-5p, hsa-miR-3613-3p, hsa-miR-4485-5p, hsa-miR-4772-3p, hsa-miR-504-5p, hsa-miR-3065-3p, hsa-miR-5089-5p, hsa-miR-3672, hsa-miR-6867-3p, hsa-miR-4780, hsa-miR-3680-5p, hsa-miR-6779-5p, hsa-miR-4738-3p, hsa-miR-6832-5p, hsa-miR-6778-5p, hsa-miR-335-3p, hsa-miR-6811-5p, hsa-miR-603, hsa-miR-6803-5p,
hsa-miR-29a-3p, hsa-miR-892c-3p, hsa-miR-4441, hsa-miR-3155b, hsa-miR-7113-5p, hsa-miR-490-3p, hsa-miR-329-3p, hsa-miR-5587-5p, hsa-miR-92a-2-5p, hsa-miR-494-3p, hsa-miR-1256, hsa-miR-637, hsa-miR-6880-5p, hsa-miR-8055, hsa-miR-541-3p, hsa-miR-593-3p, hsa-miR-1915-3p, hsa-miR-658, hsa-miR-582-3p, hsa-miR-6805-3p, hsa-miR-409-3p, hsa-miR-1281, hsa-miR-4643, hsa-miR-557, hsa-miR-4524b-3p,
hsa-miR-631, hsa-miR-6728-5p, hsa-miR-7854-3p, hsa-miR-7111-3p, hsa-miR-181c-5p, hsa-miR-3145-5p, hsa-miR-548an, hsa-miR-4645-5p, hsa-miR-130a-3p
